Organism: Homo sapiens
Source: Gene Ontology annotations
Aspect: molecular function
Evidence codes: IBA biological aspect of ancestor; IDA direct assay; IEA electronic annotation; IMP mutant phenotype; ISS sequence or structural similarity; NAS non-traceable author statement; TAS traceable author statement

Genes annotated directly (11):
- MCM5 (minichromosome maintenance complex component 5): enables, IEA
- MCM2 (minichromosome maintenance complex component 2): enables, IEA
- KAT7 (lysine acetyltransferase 7): enables, IMP PMID:21856198
- GRWD1 (glutamate rich WD repeat containing 1): enables, IDA PMID:25990725
- ORC5: enables, TAS PMID:9765232; IBA
- DHX9 (DExH-box helicase 9): enables, IDA PMID:24990949
- DDX11 (DEAD/H-box helicase 11): enables, IMP PMID:27477908
- ORC2: enables, TAS PMID:8808289; IBA; IEA
- ORC4: enables, IMP PMID:9353276; IBA
- HSPD1 (heat shock protein family D (Hsp60) member 1): enables, ISS
- ORC3: enables, TAS PMID:9829972; IBA

Genes annotated directly: enables, IBA (5):
- ORC1
- MCM10
- POLA1 (DNA polymerase alpha 1, catalytic subunit)
- CDC45 (cell division cycle 45)
- CDC6 (cell division cycle 6)

Complexes and other annotated entities (3):
- CRL4-DCAF14 E3 ubiquitin ligase complex, CUL4A variant: enables, NAS PMID:30018425
- Nuclear origin recognition complex: enables, IDA PMID:16549788
- CRL4-DCAF14 E3 ubiquitin ligase complex, CUL4B variant: enables, NAS PMID:30018425

GO term: DNA replication origin binding
Binding to a DNA replication origin, a unique DNA sequence of a replicon at which DNA replication is initiated and proceeds bidirectionally or unidirectionally.
Identifier: GO:0003688
Parent terms: is a sequence-specific double-stranded DNA binding
